microRNA set: channel inhibitor activity
Species: Homo sapiens
Database: miEAA, miRPathDB GO Molecular function mature

microRNAs (6):
- hsa-miR-196b-5p
- hsa-miR-19a-3p
- hsa-miR-34b-5p
- hsa-miR-34c-5p
- hsa-miR-4463
- hsa-miR-494-3p
